Organism: Mus musculus
Source: TransmiR v3, ChIP-seq

Level 1: binding at a predicted promoter (75):
- mmu-mir-214
- mmu-mir-1970b
- mmu-mir-12206
- mmu-mir-12188
- mmu-mir-12192
- mmu-mir-6349
- mmu-mir-7012
- mmu-mir-7658
- mmu-mir-7671
- mmu-mir-6926
- mmu-mir-8099-1
- mmu-mir-5119
- mmu-mir-12191
- mmu-mir-698
- mmu-mir-5615-1
- mmu-mir-101c
- mmu-mir-1963
- mmu-mir-27b
- mmu-mir-8098
- mmu-mir-7059
- mmu-mir-6943
- mmu-mir-187
- mmu-mir-6930
- mmu-mir-203b
- mmu-mir-3473e
- mmu-mir-497b
- mmu-mir-3967
- mmu-mir-1945
- mmu-mir-7078
- mmu-mir-7035
- mmu-mir-7053
- mmu-mir-7087
- mmu-mir-7065
- mmu-mir-6361
- mmu-mir-664
- mmu-mir-7085
- mmu-mir-8107
- mmu-mir-6899
- mmu-mir-199a-2
- mmu-mir-101a
- mmu-mir-12196
- mmu-mir-6961
- mmu-mir-125b-2
- mmu-mir-5136
- mmu-mir-12180
- mmu-mir-151
- mmu-mir-6953
- mmu-mir-7077
- mmu-mir-23b
- mmu-mir-7093
- mmu-mir-6896
- mmu-mir-5627
- mmu-mir-1954
- mmu-mir-12185
- mmu-mir-24-1
- mmu-mir-1942
- mmu-mir-339
- mmu-mir-1962
- mmu-mir-6236
- mmu-mir-5623
- mmu-mir-1948
- mmu-mir-8115
- mmu-mir-7071
- mmu-mir-688
- mmu-mir-6541
- mmu-mir-5106
- mmu-mir-1970c
- mmu-mir-466j
- mmu-mir-6963
- mmu-mir-5129
- mmu-mir-7655
- mmu-mir-5624
- mmu-mir-7073
- mmu-mir-12197
- mmu-mir-7687

Level 2: binding at a promoter supported by high-throughput data (155):
mmu-let-7a-1 mmu-let-7d mmu-let-7f-1 mmu-let-7g mmu-mir-1291 mmu-mir-1306 mmu-mir-142a mmu-mir-148b mmu-mir-155 mmu-mir-15b mmu-mir-16-2 mmu-mir-1839 mmu-mir-186 mmu-mir-1892 mmu-mir-1893 mmu-mir-1894 mmu-mir-191 mmu-mir-1929 mmu-mir-1930 mmu-mir-1934 mmu-mir-1938 mmu-mir-1943 mmu-mir-1949 mmu-mir-1957a mmu-mir-1958
mmu-mir-1960 mmu-mir-1982 mmu-mir-203 mmu-mir-207 mmu-mir-210 mmu-mir-219b mmu-mir-21a mmu-mir-29a mmu-mir-29b-1 mmu-mir-3061 mmu-mir-3062 mmu-mir-3064 mmu-mir-3066 mmu-mir-3068 mmu-mir-3076 mmu-mir-3077 mmu-mir-3084-1 mmu-mir-3084-2 mmu-mir-3091 mmu-mir-3094 mmu-mir-3098 mmu-mir-30c-1 mmu-mir-30e mmu-mir-324 mmu-mir-342
mmu-mir-3473d mmu-mir-3473g mmu-mir-3535 mmu-mir-3569 mmu-mir-3618 mmu-mir-423 mmu-mir-425 mmu-mir-491 mmu-mir-5104 mmu-mir-5116 mmu-mir-5121 mmu-mir-5122 mmu-mir-5123 mmu-mir-5124a mmu-mir-5133 mmu-mir-5618 mmu-mir-5710 mmu-mir-6371 mmu-mir-6399 mmu-mir-6418 mmu-mir-6516 mmu-mir-677 mmu-mir-686 mmu-mir-6897 mmu-mir-6898
mmu-mir-6900 mmu-mir-6905 mmu-mir-6907 mmu-mir-6910 mmu-mir-6913 mmu-mir-6916 mmu-mir-692-1 mmu-mir-6928 mmu-mir-693 mmu-mir-6931 mmu-mir-6933 mmu-mir-6946 mmu-mir-6951 mmu-mir-6952 mmu-mir-6955 mmu-mir-6966 mmu-mir-6967-1 mmu-mir-6967-2 mmu-mir-697 mmu-mir-6970 mmu-mir-6971 mmu-mir-6972 mmu-mir-6975 mmu-mir-6979 mmu-mir-6984
mmu-mir-6986 mmu-mir-6988 mmu-mir-6997 mmu-mir-6998 mmu-mir-7002 mmu-mir-702 mmu-mir-7021 mmu-mir-7024 mmu-mir-7026 mmu-mir-7027 mmu-mir-7029 mmu-mir-7033 mmu-mir-7037 mmu-mir-7038 mmu-mir-7045 mmu-mir-7052 mmu-mir-7054 mmu-mir-706 mmu-mir-7064 mmu-mir-7067 mmu-mir-7068 mmu-mir-7069 mmu-mir-7070 mmu-mir-7075 mmu-mir-7079
mmu-mir-7081 mmu-mir-7082 mmu-mir-7084 mmu-mir-7090 mmu-mir-7116 mmu-mir-719 mmu-mir-7219 mmu-mir-7235 mmu-mir-744 mmu-mir-761 mmu-mir-7647 mmu-mir-7648 mmu-mir-7650 mmu-mir-7652 mmu-mir-7661 mmu-mir-7663 mmu-mir-7670 mmu-mir-7674 mmu-mir-7675 mmu-mir-7676-2 mmu-mir-7679 mmu-mir-7682 mmu-mir-7683 mmu-mir-7a-1 mmu-mir-8092
mmu-mir-8093 mmu-mir-8094 mmu-mir-8097 mmu-mir-8114 mmu-mir-877

Transcription factor: Stat2 (signal transducer and activator of transcription 2)
